HHEX (hematopoietically expressed homeobox)
Homo sapiens, ChEA3 tissue library, breast

Content: genes co-expressed with the factor in samples of this tissue

Co-expressed genes (300):
GPSM3, PLEK, EIF1B, SUSD1, FCER1G, LY86, STX11, SRGN, ADGRE1, CLEC12A, PRKCB, PAIP2, CDKN2D, NCF2, CD244, C19orf38, RAP1B, PIK3CG, BANK1, ARHGDIB, TBXAS1, WIPF1, CGRRF1, PCGF5, CATSPER1,
KIF2A, MPP1, SELL, BIN2, PCNP, RGS10, PIP4P2, MFNG, P2RX1, C11orf21, TM6SF1, DCK, MNDA, NRGN, NCOA4, MAX, SNAP23, GMPR, SAXO6, GAPT, CLEC4A, TSPAN33, RP13-512J5.1, TEC, NPL,
AL078584.1, MCEMP1, PRIMPOL, GNG11, NPPA, ITGB3, AC093616.4, VAMP7, RGS18, SH3BGRL2, SELP, NT5C3A, ALOX12, CARD16, CMTM2, PIP4K2A, MTRNR2L7, FAM30C, TNFSF4, MYCT1, DCLRE1A, GUCY1B1, CLEC1B, FERMT3, NFE2,
EFHC2, CNST, E2F6P4, RAB33A, MPIG6B, ACRBP, RUFY1, P2RY12, GP1BA, TUBB1, RP11-1180F24.1, ICAM2, GGTA1P, TBPL1, F13A1, ASS1P1, CTD-3214H19.16, XK, HTATSF1P2, AIF1, BTK, RRM2P3, YPEL5, PPBP, ARHGAP18,
CFAP161, GRAP2, GAB3, NCF4, IRAG2, DAPP1, TREML1, LYPLAL1, PPBPP2, CXCR2P1, FGFR1OP2, SPX, CPNE5, AKIRIN2, MBNL1, RP11-578F21.9, IL7, TLK1, TAL1, LY6G6F, BEND2, B2M, ESAM, H1-6, RP3-370M22.8,
CAVIN2, HACD4, RIT1, RP11-142C4.5, NIPSNAP3B, ENKUR, PTP4A2P2, SUCNR1, NXT2, SLC9A9, XXBAC-BPG32J3.20, RP11-632K20.2, SLFN14, HEMGN, MAPRE2, CCDC28A, SH3BGRL, CRBN, AC006116.27, MCTP1, SH3BGRL3, PKHD1L1, MORC1, LIMS1, NAT8B,
ELOVL7, RAB37, ZMYND12, GSTA6P, CMTM5, KIF28P, GATA1, LY6G6D, NT5C3AP1, PTCRA, OR2B6, MPL, LILRA1, H2AC6, FLI1, NT5M, RGS6, PF4, MARCHF2, TMEM71, GLYATL1P1, FYB1, MAP3K7CL, TMEM140, ANKRD55,
CABP5, ACCSL, GP6, BEX3, ZNF438, SCGB1C1, CCDC175, OR2B2, ARMC3, DAMA-236L13.19, CETP, DDX11L10, FAM81B, CTD-3092A11.1, ILK, AC007906.1, PTGS1, PF4V1, RAB8A, ROPN1L, GFI1B, MSANTD3-TMEFF1, SVBP, HBQ1, PGRMC1,
CCT6A2P, MMRN1, PDE6H, LCP2, TRBV28, FAM30B, MICU1, RIOK3, OST4, SEPTIN7, TRIM40, MED12L, HEXIM2, LSMEM1, ANKDD1B, FRMD3, ZBTB14, PRKAR2B, MLH3, TRBV5-4, SSX2IP, GNAZ, TRPC2, SCGB1C2, DDX11L9,
RP5-1055C14.6, DOK2, NCBP2L, MFSD2B, DNM3, RCHY1, RP11-550F7.1, WHAMMP2, SNCA, H4C9, CDC42SE2, P2RY1, RPA1, RP11-798K23.5, SNN, TRBV7-5, SMOX, PXT1, GNG8, BBOF1, MOB1A, PROK2, DIMT1, WASHC3, EVI2A,
PGBD4P1, DUSP22, RAB8B, RP11-578C11.2, TTC33, TSPAN2, MEIS1, GP5, LAMP5, COMMD7, ZNF271P, VN1R110P, EGF, TYROBP, CTD-3092A11.3, GP9, GPR18, GLYATL1P2, SKAP2, SIGLEC9, ARL15, SMIM5, RMC1, ABCC4, SCFD2,
PRUNE1, CDH20, C6orf62, DDX11L2, ERLN, TZMP1, TREML3P, LGALS12, RPL23AP49, CD226, CCT6A3P, LGALSL, TXNL4B, KIAA1586, H3C10, EAF2, H3P16, TRIM58, ATE1, SMYD3, CDC14B, CETN4P, ARHGAP6, GET1, UBE2J1
